# Hypokalemic periodic paralysis type 1

Organism: Homo sapiens
Source: DisGeNET, all sources
Class: Disease or Syndrome

Score 0.3 or more (3):
CACNA1S, SCN4A, KCNJ18

Score below 0.1, mostly text-mined (9):
DPYD, DPYS, BCHE, EPHA3, GJB1, KCNJ2, FXYD1, RYR1, KCNE3

UMLS: C3714580
